GO term: regulation of ceramide biosynthetic process
Species: Macaca mulatta
Database: Gene Ontology annotations
Description: Any process that modulates the frequency, rate or extent of a ceramide biosynthetic process.
Identifier: GO:2000303
Synonyms: regulation of ceramide anabolism; regulation of ceramide biosynthesis; regulation of ceramide formation; regulation of ceramide synthesis
Parent terms: is a regulation of sphingolipid biosynthetic process
Regulates: regulates ceramide biosynthetic process
Child terms with annotated genes: regulation of glucosylceramide biosynthetic process (1); negative regulation of ceramide biosynthetic process (1); positive regulation of ceramide biosynthetic process (4)
Aspect: biological process
Evidence codes: IEA electronic annotation

Genes annotated directly (3):
- PRKCD (protein kinase C delta): involved in, IEA
- SAMD8 (sterile alpha motif domain containing 8): involved in, IEA
- PAQR4 (progestin and adipoQ receptor family member 4): involved in, IEA

Further genes annotated to more specific terms (5):
- ENPP7 (ectonucleotide pyrophosphatase/phosphodiesterase 7)
- GLTP (glycolipid transfer protein)
- PLA2G6 (phospholipase A2 group VI)
- SPHK1 (sphingosine kinase 1)
- SPHK2 (sphingosine kinase 2)
